GO term: sigma factor antagonist complex
Species: Escherichia coli K-12
Database: Gene Ontology annotations
Description: A protein complex which is capable of sigma factor antagonist activity.
Identifier: GO:1903865
Parent terms: is a transcription regulator complex
Aspect: cellular component
Evidence codes: IBA biological aspect of ancestor; IPI physical interaction

Genes annotated directly (7):
- rpoD (RNA polymerase sigma factor RpoD): part of, IPI PMID:17681541; IBA
- rpoE (RNA polymerase sigma factor RpoE): part of, IPI PMID:9159522
- rpoS (RNA polymerase sigma factor RpoS): part of, IPI PMID:25988182; IBA
- rsd (regulator of sigma D): part of, IPI PMID:17681541
- rseA (anti-sigma-E factor RseA): part of, IPI PMID:9159522
- rseB (anti-sigma factor stabilizing protein RseB): part of, IPI PMID:9159522
- rssB (regulator of RpoS): part of, IPI PMID:25988182
